GO term: positive regulation of dopamine receptor signaling pathway
Species: Bos taurus
Database: Gene Ontology annotations
Description: Any process that activates or increases the frequency, rate or extent of the dopamine receptor protein signaling pathway. A dopamine receptor signaling pathway is the series of molecular signals generated as a consequence of a dopamine receptor binding to one of its physiological ligands.
Identifier: GO:0060161
Synonyms: positive regulation of dopamine receptor signalling pathway
Parent terms: is a positive regulation of G protein-coupled receptor signaling pathway; is a regulation of dopamine receptor signaling pathway
Regulates: positively regulates G protein-coupled dopamine receptor signaling pathway
Child terms with annotated genes: positive regulation of adenylate cyclase-inhibiting dopamine receptor signaling pathway (1)
Aspect: biological process
Evidence codes: IEA electronic annotation; ISS sequence or structural similarity

Genes annotated directly (3):
- CAV2 (caveolin 2): involved in, IEA; ISS PMID:15569306
- LRRK2 (leucine rich repeat kinase 2): involved in, IEA
- VPS35 (VPS35 retromer complex component): involved in, IEA

Further genes annotated to more specific terms (1):
PRMT5
